ZBTB34 (zinc finger and BTB domain containing 34)
Homo sapiens, ChEA3 tissue library, fibroblast

Content: genes co-expressed with the factor in samples of this tissue

Co-expressed genes (300):
NSD1, KDM5B, ZNF609, UBR5, LRBA, TCF20, DDX17, ZBTB37, PUM1, DICER1, MED13, ZDBF2, ROBO1, SF3B1, BTAF1, CHD8, FEM1B, NUFIP2, GOLGA2P7, TAOK1, BIRC6, SEPTIN3, RMND5A, KIF1B, ADGRL1,
TOP2B, PANK3, MTOR, LMTK2, ATP8A1, ALMS1, SMCR8, ARFGEF1, GTPBP1, ADAM22, BLTP1, PHF3, AFDN, FAT3, USP9X, KDM1A, ZFYVE9, STRN, XPR1, KIF1A, RALGAPA1, ANKRD17, LRP6, WDFY3, MGA,
EP300, DENND11, ARHGAP32, GRK3, EIF4EBP2, CLASP2, DDX6, UBR4, BRWD1, CELF1, MATR3, ADCY1, NAP1L2, HERC1, SETD5, SCAMP5, NELL2, UTRN, SCAF8, PCDHAC1, ADGRL2, SLAIN1, SLC25A36, FNBP1L, CNOT1,
MIB1, SBF2, RNF220, ZNF776, CDS1, MIER3, ZNF532, VN1R107P, REPS1, MBTD1, RBM12, KIF5C, BRSK1, ARL5B, TEX15, SPTBN1, BMF, MEX3C, RLF, HOMER1, MYSM1, TET1, STRBP, ATF7IP, FAM169A,
AFF4, WAC, AC112229.1, CHD4, TRIM33, RAF1P1, MED12L, LARS1, ZMYM2, HUWE1, NR2C2, RANBP2, EIF4B, CLASP1, RLIM, EPB41, NUP153, HECTD4, BRAF, CELSR3, PPM1L, UVRAG, SLC23A2, UBXN7, RALGAPB,
RBM27, PREX2, SLC38A1, ZNRF2, HIPK1, SMAD4, POU2F1, MDN1, AGO2, CIMAP1C, ZNF711, ANAPC1, CERS6, ZMYND8, KMT2A, KDM5C, HTT, PLEKHA8, FAM131B, RP11-1023L17.2, DCLK1, LAPTM4B, CHD6, FOXK2, CRKL,
PPM1E, RUFY3, OGDHL, USP24, TNRC6A, OGA, HSD17B4, KBTBD11, SMG1, POGZ, DDI2, JPH3, ARFGEF3, CACHD1, RYR2, CDK12, GPRIN3, DIPK1B, DOCK3, PODXL2, CEP350, PCNX1, SP1, LNPEP, ACACA,
TET3, SUCO, HNRNPU, KDM6A, DHX9, TNIK, TNKS, ATF4, JMJD1C, RPRD1A, TAF4B, EPB41L4B, DUSP16, PARD3, GRIP1, AK4, ZBTB10, AVL9, ITM2A, PRR14L, TXLNG, CTPS2, FBXW11, PRKDC, CAND1,
AGTPBP1, ZNF608, LMTK3, MPP2, AMER1, COL25A1, SBF1, CEP120, JMY, CRY2, NUP205, TCEAL2, CLCN4, CCND2, TMEM132B, SMARCA5, ITPR1, RCC2, RP11-347C12.12, DYRK1A, NLK, ICE1, HIVEP2, ZNF646, CDK5R1,
BRSK2, ZNF398, TTBK1, ARHGEF12, VPS13D, HECTD1, TRPC1, WNK3, DCP2, PIKFYVE, RRAGD, RC3H2, APC, RBM15, SETDB1, NRSN1, NUP98, CNTN1, LRRC8B, R3HDM2P1, CYFIP2, TRIM9, ZFR, ADNP2, BPTF,
PHLPP1, BRD2, RBM12B, KIDINS220, ZZEF1, MRPL57P8, SFPQ, MPDZ, YWHAG, NBEA, EPC2, SNN, DMXL1, SMCHD1, LEMD3, ENHO, AMBRA1, ANK2, ASPNAT, ZNF462, ASH1L, KIF21A, ASS1P2, LIN28B, MEX3A,
ZKSCAN8, CMTM4, WDR82, NRXN2, TRIM24, KMT2C, IGF2BP1, HPCAL4, IL17RD, CTNNB1, EEF2, BEX2, NCOA1, GPBP1L1, GTF2I, DUSP26, KRTAP5-2, LRRC4B, ATXN1L, NRXN1, SPTBN2, UGT8, DIP2B, ZBTB39, MIA3
